Organism: Sus scrofa
Source: Gene Ontology annotations
Aspect: molecular function
Evidence codes: IBA biological aspect of ancestor; IDA direct assay; IEA electronic annotation; IMP mutant phenotype

Genes annotated directly (3):
- CYB5R1 (cytochrome b5 reductase 1): enables, IBA; IEA
- CYB5R3 (cytochrome b5 reductase 3): enables, IMP PMID:10082957; IMP PMID:11574067; IDA PMID:3967486; IBA; 1 more
- CYB5R4 (cytochrome b5 reductase 4): enables, IBA

Further genes annotated to more specific terms (1):
CYB5R5

GO term: cytochrome-b5 reductase activity, acting on NAD(P)H
Catalysis of the reaction: 2 Fe(III)-[cytochrome b5] + NAD(P)H = 2 Fe(II)-[cytochrome b5] + NAD(P)+ + H+.
Identifier: GO:0004128
Parent terms: is a oxidoreductase activity, acting on NAD(P)H, heme protein as acceptor
Child terms with annotated genes: cytochrome-b5 reductase activity, acting on NADH (4)
